Structure: vestibuloauditory system
Species: Xenopus tropicalis
Database: Alliance of Genome Resources curated wild-type expression
Description: The sensory system used for balance and hearing.
Identifier: XAO:0003195
Parent terms: is a sensory system

Genes expressed here (164):
- adamts9 (ADAM metallopeptidase with thrombospondin type 1 motif 9): (NF stage 41, RNA in situ) PMID:29935379; (NF stage 33 and 34, RNA in situ) PMID:29935379
- agr3: (NF stage 25, RNA in situ) PMID:23412115
- ahctf1: (NF stage 29 and 30, RNA in situ) PMID:18472403
- akirin2: (NF stage 33 and 34, RNA in situ) PMID:28193841; (NF stage 29 and 30, RNA in situ) PMID:28193841
- akr1d1 (aldo-keto reductase family 1, member D1): (NF stage 25, RNA in situ) PMID:27373510; (NF stage 31 to 41, RNA in situ) PMID:27373510
- atoh1: (NF stage 22, RNA in situ) PMID:9224669; (NF stage 27, RNA in situ) PMID:9224669
- atp1a1: (NF stage 35 and 36 to 37/38, RNA in situ) PMID:23171430
- bdnf (brain-derived neurotrophic factor): (NF stage 28, RNA in situ) PMID:21062861
- bmp4: (NF stage 27, RNA in situ) PMID:11677055; (NF stage 25, RNA in situ) PMID:11677055
- bop1: (NF stage 28, RNA in situ) PMID:21089078
- calu (calumenin): (NF stage 29 and 30, RNA in situ) PMID:15763210
- ccdc85c: (NF stage 24, RNA in situ) PMID:21089078; (NF stage 28, RNA in situ) PMID:21089078
- clk2 (CDC like kinase 2): (NF stage 23, RNA in situ) PMID:31270814; (NF stage 20, RNA in situ) PMID:31270814; 1 more
- cops2: (NF stage 29 and 30, RNA in situ) PMID:18472403
- cpeb3: (NF stage 37 and 38, RNA in situ) PMID:18472403; (NF stage 18 to 39, RNA in situ) PMID:18472403
- csnk1g1 (casein kinase 1 gamma 1): (NF stage 28, RNA in situ) PMID:18472403; (NF stage 20, RNA in situ) PMID:18472403; 1 more
- csnk2b: (NF stage 33 and 34, RNA in situ) PMID:21089078; (NF stage 28, RNA in situ) PMID:21089078
- cul1: (NF stage 28, RNA in situ) PMID:15763209
- dcun1d3: (NF stage 29 and 30, RNA in situ) PMID:15763210
- ddx43: (NF stage 28, RNA in situ) PMID:21089078
- dio2: (NF stage 2 (2-cell) to 43, RNA in situ) PMID:17073826
- dlx5: (NF stage 26, RNA in situ) PMID:15763209
- dnajc15: (NF stage 20 to 33/34, RNA in situ) PMID:18472403; (NF stage 33 and 34, RNA in situ) PMID:18472403
- dnajc19: (NF stage 29 and 30, RNA in situ) PMID:15763210
- dusp11: (NF stage 32, RNA in situ) PMID:18472403
- dyrk1a: (NF stage 40, RNA in situ) PMID:32467234; (NF stage 35 and 36, RNA in situ) PMID:32467234; 1 more
- ebag9: (NF stage 33 and 34, RNA in situ) PMID:18472403; (NF stage 20 to 33/34, RNA in situ) PMID:18472403
- egr2: (NF stage 18, RNA in situ) PMID:24722637
- elavl3: (NF stage 33 and 34, RNA in situ) PMID:14745953
- epha4: (NF stage 18, RNA in situ) PMID:24722637; (NF stage 28, RNA in situ) PMID:21726669; 1 more
- etv1: (NF stage 28, RNA in situ) PMID:15763209
- eya1: (NF stage 29 and 30, RNA in situ) PMID:15763210
- ezh2: (NF stage 32, RNA in situ) PMID:22562205
- fbxo16: (NF stage 22 to 28, RNA in situ) PMID:25971704; (NF stage 28 to 66, RNA in situ) PMID:25971704
- fgf1: (NF stage 28, RNA in situ) PMID:19322767; (NF stage 40, RNA in situ) PMID:19322767; 2 more
- fgf10 (fibroblast growth factor 10): (NF stage 29 and 30, RNA in situ) PMID:19322767; (NF stage 28, RNA in situ) PMID:19322767; 4 more
- fgf2: (NF stage 35 and 36, RNA in situ) PMID:19322767; (NF stage 40, RNA in situ) PMID:19322767; 1 more
- fgf20: (NF stage 23 to 35/36, RNA in situ) PMID:19322767; (NF stage 28, RNA in situ) PMID:19322767; 2 more
- fgf22: (NF stage 28, RNA in situ) PMID:19322767; (NF stage 35 and 36, RNA in situ) PMID:19322767
- fgf23: (NF stage 35 and 36, RNA in situ) PMID:19322767
- fgf3: (NF stage 28 to 40, RNA in situ) PMID:19322767; (NF stage 35 and 36, RNA in situ) PMID:19322767; 2 more
- fgf4: (NF stage 40, RNA in situ) PMID:19322767; (NF stage 35 and 36, RNA in situ) PMID:19322767; 2 more
- fgf6 (fibroblast growth factor 6): (NF stage 40, RNA in situ) PMID:19322767
- fgf8: (NF stage 40, RNA in situ) PMID:19322767; (NF stage 28 to 35/36, RNA in situ) PMID:19322767; 4 more
- fgf9 (fibroblast growth factor 9): (NF stage 23 to 40, RNA in situ) PMID:19322767
- fgfr1: (NF stage 40, RNA in situ) PMID:19322767; (NF stage 28, RNA in situ) PMID:19322767; 1 more
- fgfr2: (NF stage 28 to 40, RNA in situ) PMID:19322767; (NF stage 35 and 36 to 40, RNA in situ) PMID:19322767; 1 more
- fgfr3 (fibroblast growth factor receptor 3 (achondroplasia, thanatophoric dwarfism)): (NF stage 35 and 36, RNA in situ) PMID:19322767; (NF stage 40, RNA in situ) PMID:19322767
- fgfr4: (NF stage 28 to 40, RNA in situ) PMID:19322767; (NF stage 35 and 36, RNA in situ) PMID:19322767; 2 more
- fndc3b (fibronectin type III domain containing 3B): (NF stage 39, RNA in situ) PMID:22275214
- fosl1: (NF stage 27, RNA in situ) PMID:31121318; (NF stage 37 and 38, RNA in situ) PMID:31121318; 1 more
- foxd4l1: (NF stage 37 and 38, RNA in situ) PMID:15555577; (NF stage 29 and 30, RNA in situ) PMID:15763210
- foxg1: (NF stage 28, RNA in situ) PMID:20356955
- foxi2: (NF stage 32, RNA in situ) PMID:15763210
- foxj1.2: (NF stage 18, RNA in situ) PMID:24722637; (NF stage 23, RNA in situ) PMID:16461016
- fubp1 (far upstream element binding protein 1): (NF stage 33 and 34, RNA in situ) PMID:18472403
- gadd45a: (NF stage 28, RNA in situ) PMID:21089078
- gadd45g: (NF stage 28, RNA in situ) PMID:21089078
- gbx2.2: (NF stage 18, RNA in situ) PMID:24722637
- gna13: (NF stage 27, RNA in situ) PMID:27613600; (NF stage 27 to 33/34, RNA in situ) PMID:27613600; 1 more
- gnai2: (NF stage 33 and 34, RNA in situ) PMID:27613600; (NF stage 27 to 33/34, RNA in situ) PMID:27613600
- gnaq: (NF stage 27 to 33/34, RNA in situ) PMID:27613600
- gnas: (NF stage 33 and 34, RNA in situ) PMID:27613600; (NF stage 27 to 33/34, RNA in situ) PMID:27613600
- gpat2: (NF stage 40, RNA in situ) PMID:22564474; (NF stage 33 and 34, RNA in situ) PMID:22564474
- greb1: (NF stage 26 to 29/30, RNA in situ) PMID:21282601
- gsx1: (NF stage 35 and 36 to 40, RNA in situ) PMID:19097192; (NF stage 28, RNA in situ) PMID:19097192
- gsx2: (NF stage 40, RNA in situ) PMID:19097192
- gxylt1: (NF stage 39, RNA in situ) PMID:22275214
- hnrnpu: (NF stage 29 and 30, RNA in situ) PMID:15763210; (NF stage 28, RNA in situ) PMID:15763210
- hsf3: (NF stage 33 and 34, RNA in situ) PMID:18472403
- idh2: (NF stage 29 and 30, RNA in situ) PMID:17651506
- irx1: (NF stage 24 to 28, RNA in situ) PMID:30529252
- katnal2: (NF stage 37 and 38, RNA in situ) PMID:30096282
- kcnh6: (NF stage 28, RNA in situ) PMID:36335122
- kdm6a: (NF stage 32, RNA in situ) PMID:22562205
- kdm6b: (NF stage 32, RNA in situ) PMID:22562205
- KIAA0586: (NF stage 29 and 30, RNA in situ) PMID:18472403
- kpnb1: (NF stage 39, RNA in situ) PMID:22275214
- lrr1 (leucine rich repeat protein 1): (NF stage 29 and 30, RNA in situ) PMID:18472403
- lrrc8a: (NF stage 26 to 29/30, RNA in situ) PMID:21282601; (NF stage 33 and 34 to 35/36, RNA in situ) PMID:21282601
- mafb: (NF stage 18, RNA in situ) PMID:24722637
- mcc: (NF stage 25, RNA in situ) PMID:25183869
- mecr: (NF stage 33 and 34, RNA in situ) PMID:18472403
- mgrn1: (NF stage 39, RNA in situ) PMID:22275214
- mhc1-uda: (NF stage 35 and 36, RNA in situ) PMID:22275214
- mical2: (NF stage 27, RNA in situ) PMID:21183475
- msc: (NF stage 39 to 66, RNA in situ) PMID:26042028
- msx1: (NF stage 33 and 34, RNA in situ) PMID:27595926; (NF stage 33 and 34, RNA in situ) PMID:24722637; 1 more
- myb: (NF stage 29 and 30, RNA in situ) PMID:15763210; (NF stage 27 to 29/30, RNA in situ) PMID:15763210
- ndrg4: (NF stage 28, RNA in situ) PMID:26864492
- nek2l (NIMA-related kinase 2 like): (NF stage 27, RNA in situ) PMID:26493400; (NF stage 21, RNA in situ) PMID:26493400; 2 more
- neurog1: (NF stage 29 and 30, RNA in situ) PMID:19161242
- nog: (NF stage 35 and 36, RNA in situ) PMID:15567718
- nol11: (NF stage 35 and 36, RNA in situ) PMID:25756904
- numb: (NF stage 28, RNA in situ) PMID:24125469; (NF stage 4 (8-cell) to 28, RNA in situ) PMID:24125469
- nup188: (NF stage 26 to 35/36, RNA in situ) PMID:21282601
- oc90: (NF stage 28, RNA in situ) PMID:24722637; (NF stage 33 and 34, RNA in situ) PMID:24722637
- osr1: (NF stage 33 and 34, RNA in situ) PMID:22791896
- osr2: (NF stage 33 and 34, RNA in situ) PMID:22791896
- ovol2 (ovo like zinc finger 2): (NF stage 28, RNA in situ) PMID:15763210
- pa2g4: (NF stage 28, RNA in situ) PMID:21089078
- pacrg: (NF stage 32, RNA in situ) PMID:23351225
- pax2: (NF stage 35 and 36 to 37/38, RNA in situ) PMID:23171430; (NF stage 37 and 38, RNA in situ) PMID:30337486; 6 more
- pax8: (NF stage 28, RNA in situ) PMID:20977901; (NF stage 40, RNA in situ) PMID:20977901
- pcmtd1: (NF stage 20 to 33/34, RNA in situ) PMID:18472403; (NF stage 33 and 34, RNA in situ) PMID:18472403
- phf20l1 (PHD finger protein 20 like 1): (NF stage 20 to 28, RNA in situ) PMID:18472403
- pla2g2e: (NF stage 66, RNA in situ) PMID:12865304; (NF stage 66 to adult, RNA in situ) PMID:11304801; 1 more
- ppp1r14b: (NF stage 29 and 30, RNA in situ) PMID:15763210
- psd4: (NF stage 37 and 38, RNA in situ) PMID:23171430
- ptprk: (NF stage 29 and 30, RNA in situ) PMID:31934854
- pxdn (peroxidasin): (NF stage 23 to 27, RNA in situ) PMID:15614763
- rap2a: (NF stage 28, RNA in situ) PMID:29290587
- rapgef5: (NF stage 28, RNA in situ) PMID:29290587
- rbm28: (NF stage 35 and 36 to 40, RNA in situ) PMID:27784267; (NF stage 28 to 29/30, RNA in situ) PMID:27784267
- rhou: (NF stage 29 and 30, RNA in situ) PMID:15763210
- ric8a: (NF stage 33 and 34, RNA in situ) PMID:21726669; (NF stage 42, RNA in situ) PMID:21726669; 1 more
- rock2: (NF stage 33 and 34 to 35/36, RNA in situ) PMID:21282601
- rpl15: (NF stage 28, RNA in situ) PMID:27784267
- rpl26l1: (NF stage 28, RNA in situ) PMID:27784267
- rpl35a: (NF stage 28, RNA in situ) PMID:27784267; (NF stage 35 and 36 to 40, RNA in situ) PMID:27784267
- rps17: (NF stage 28 to 29/30, RNA in situ) PMID:27784267; (NF stage 28, RNA in situ) PMID:27784267
- rps19: (NF stage 28, RNA in situ) PMID:27784267; (NF stage 28 to 29/30, RNA in situ) PMID:27784267
- rps29: (NF stage 28 to 29/30, RNA in situ) PMID:27784267; (NF stage 28, RNA in situ) PMID:27784267
- rspo3: (NF stage 22 to 44, RNA in situ) PMID:15469841
- sbds: (NF stage 28, RNA in situ) PMID:27784267; (NF stage 28 to 29/30, RNA in situ) PMID:27784267
- serbp1: (NF stage 28, RNA in situ) PMID:15763210
- sfrp1: (NF stage 32, RNA in situ) PMID:17112317
- skp1: (NF stage 29 and 30, RNA in situ) PMID:17651506
- snrpd1: (NF stage 32, RNA in situ) PMID:18472403
- sobp: (NF stage 24, RNA in situ) PMID:21089078
- sox2: (NF stage 33 and 34, RNA in situ) PMID:27595926; (NF stage 33 and 34, RNA in situ) PMID:24722637
- sp8: (NF stage 26, RNA in situ) PMID:24722637; (NF stage 33 and 34, RNA in situ) PMID:24722637; 1 more
- spaca5l.2 (sperm acrosome associated 5 like 2): (NF stage 20, RNA in situ) PMID:18472403; (NF stage 20 to 32, RNA in situ) PMID:18472403
- spry2 (sprouty RTK signaling antagonist 2): (NF stage 28, RNA in situ) PMID:21062861
- spry4: (NF stage 28, RNA in situ) PMID:21062861
- srd5a1: (NF stage 32, RNA in situ) PMID:18472403; (NF stage 31, RNA in situ) PMID:27373510; 1 more
- srd5a2: (NF stage 33 and 34, RNA in situ) PMID:27373510; (NF stage 41, RNA in situ) PMID:27373510
- srd5a3: (NF stage 31, RNA in situ) PMID:27373510; (NF stage 33 and 34, RNA in situ) PMID:27373510; 1 more
- srsf3 (serine/arginine-rich splicing factor 3): (NF stage 20 to 33/34, RNA in situ) PMID:18472403; (NF stage 33 and 34, RNA in situ) PMID:18472403
- srsf5: (NF stage 20 to 40, RNA in situ) PMID:18472403; (NF stage 40, RNA in situ) PMID:18472403
- ssbp1: (NF stage 39, RNA in situ) PMID:22275214
- supt6h: (NF stage 20 to 28, RNA in situ) PMID:18472403
- tbx1: (NF stage 25 to 26, RNA in situ) PMID:16477648; (NF stage 27 to 28, RNA in situ) PMID:16477648; 2 more
- tbx2: (NF stage 21 to 22, RNA in situ) PMID:16477648; (NF stage 26, RNA in situ) PMID:16477648; 2 more
- tbx20 (T-box 20): (NF stage 35 and 36 to 40, RNA in situ) PMID:16477648
- tbx5: (NF stage 33 and 34, RNA in situ) PMID:16477648; (NF stage 40, RNA in situ) PMID:16477648; 2 more
- tbx6: (NF stage 29 and 30, RNA in situ) PMID:15763210
- tcf7: (NF stage 24, RNA in situ) PMID:12711535; (NF stage 32, RNA in situ) PMID:12711535; 2 more
- tcof1: (NF stage 28, RNA in situ) PMID:27784267; (NF stage 28 to 29/30, RNA in situ) PMID:27784267; 1 more
- tle4: (NF stage 28, RNA in situ) PMID:21089078
- tle5: (NF stage 28, RNA in situ) PMID:20356955
- tpo (thyroid peroxidase): (NF stage 16 to 54, RNA in situ) PMID:17073826
- tra2a: (NF stage 29 and 30, RNA in situ) PMID:15763210
- triap1: (NF stage 39, RNA in situ) PMID:18472403
- tubb2b: (NF stage 42, RNA in situ) PMID:21726669
- vwa8: (NF stage 40, RNA in situ) PMID:18472403
- wdr73 (WD repeat domain 73): (NF stage 33 and 34, RNA in situ) PMID:18472403; (NF stage 18 to 33/34, RNA in situ) PMID:18472403
- xkr9: (NF stage 28, RNA in situ) PMID:18472403; (NF stage 20 to 28, RNA in situ) PMID:18472403
- yap1: (NF stage 35 and 36, RNA in situ) PMID:20979024; (NF stage 29 and 30, RNA in situ) PMID:20979024; 1 more
- zbtb2: (NF stage 28, RNA in situ) PMID:15763209
- zbtb43 (zinc finger and BTB domain containing 43): (NF stage 24 to 33/34, RNA in situ) PMID:25403746
- zmcm3: (NF stage 39, RNA in situ) PMID:22275214
- zmym2 (zinc finger MYM-type containing 2): (NF stage 24, RNA in situ) PMID:21089078; (NF stage 33 and 34, RNA in situ) PMID:21089078; 1 more
- znrf3: (NF stage 35 and 36, RNA in situ) PMID:31934854
